Organism: Homo sapiens
Source: Gene Ontology annotations
Aspect: cellular component
Evidence codes: IEA electronic annotation

Genes annotated directly (1):
- MAPK8IP1 (mitogen-activated protein kinase 8 interacting protein 1): located in, IEA

GO term: dentate gyrus mossy fiber
Hippocampal mossy fiber produced by dentate gyrus granule cells.
Identifier: GO:0044302
Synonyms: dentate gyrus mossy fibre
Parent terms: is a hippocampal mossy fiber
